mmu-let-7c-2-3p
Mus musculus, DIANA-TarBase v9

Targets supported by HITS-CLIP (176):
Abca1, Abhd17c, Acsl1, Actr1a, Adat1, Adgre5, Agfg2, Alg1, Ammecr1l, Ank1, Apba1, Arfgef1, Arhgef10l, Arid4b, Arl8b, Atp5f1b, Atp6ap1, Atp6v1b2, Atxn2l, Brwd3, Cand2, Casd1, Casq2, Casz1, Cav2,
Ccdc80, Ccny, Cct3, Cct7, Chd6, Ckm, Cltc, Cmas, Cnot6, Coq10b, Corin, Cox10, Cpne1, Ctcf, Ctnnal1, Ctsb, Cuedc1, Ddt, Ddx3y, Des, Diablo, Dip2b, Dld, Dnaja1, Dnajb1,
Dpysl4, Dst, Ebf3, Edem1, Eef1a2, Egln2, Eln, Elp1, Epc1, Epc2, Fbxw11, Foxo3, Fyco1, Gadd45b, Gm20441, Gm49027, H2bc18, Helb, Hmgcl, Hnrnpl, Hycc2, Itga5, Itpripl2, Kpnb1, Ldb3,
Lrrk2, Ltbp2, Matr3, Mau2, Mcl1, Me1, Megf8, Mlec, Mmp15, Mrps35, Msrb1, Mtmr3, Mtus2, Mylk4, Ncald, Ndufa9, Ndufaf3, Ndufb10, Nfe2l2, Nrros, Nup133, Nvl, Orc2, Otud1, Pcbp2,
Pip4p2, Pnpla2, Podxl, Polr2a, Ppip5k2, Prkar1a, Prkar2a, Prnp, Psap, Psmd11, Ptcd3, Ptpn4, Ptprm, R3hdm1, Rab2a, Ralgapb, Rc3h2, Rlim, Rmnd5a, Rnf19a, Rngtt, Ryr2, Satb1, Scp2, Scube2,
Sec24d, Sh3kbp1, Slc35f6, Smtn, Snap23, Spg7, Spred1, Sptb, Srsf1, Stau1, Styxl2, Svil, Tacc2, Tbc1d9b, Tbcd, Tex2, Tgfbr1, Tln1, Tmem123, Tmem168, Tmem38a, Tmem63a, Tmx3, Tnrc6b, Tnrc6c,
Tollip, Tpp2, Ttn, Tubb4b, Txlna, Ube2h, Ube4b, Ubfd1, Ubr5, Uck2, Ugcg, Usp19, Usp20, Usp4, Usp5, Vim, Vps11, Wac, Wnk1, Zbtb20, Zcchc2, Zfhx3, Zfp292, Zfr, Znfx1,
Zranb2

Targets supported by qCLASH (1):
Fau
